Organism: Homo sapiens
Source: Rat Genome Database disease ontology annotations
Evidence codes: IAGP association of genotype and phenotype

Genes annotated directly (1):
- SMG9 (SMG9 nonsense mediated mRNA decay factor): IAGP from ClinVar; IAGP from OMIM; IAGP from ClinVar PMID:25741868; 1 more

Disease: HEART AND BRAIN MALFORMATION SYNDROME
Identifier: DOID:9006295
Synonyms: HBMS; NEDHBM; NEURODEVELOPMENTAL DISORDER WITH HEART AND BRAIN MALFORMATIONS
Parent terms: is a microphthalmia; is a heart septal defect; is a syndrome; is a Nervous System Malformations; is a Psychomotor Disorders
